# RPS6KA1 (ribosomal protein S6 kinase A1)

Organism: Homo sapiens
Source: KEA3, PhosphoSitePlus 2021 library
Content: substrates from PhosphoSitePlus

Substrates (48):
APAF1, ARHGAP31, BAD, CARHSP1, CCT2, CDC25A, CDC25B, CDC25C, CDC34, CHEK1, CIC, CREB1, DAPK1, DEPTOR, EEF2K, EIF4B, EPHA2, ESR1, FLNA, FOS, GMFB, GSK3B, ITGB4, LCP1, MAGI1,
MAPK7, METTL1, MITF, MXD1, NDRG2, NFKBIA, NHERF1, OSTF1, PDCD4, RANBP3, RELA, RPS6, RPTOR, SENP2, SLC9A1, SOS1, TBC1D4, TERF2IP, TSC2, UBR5, VASP, WWC1, YBX1
